Organism: Homo sapiens
Source: DisGeNET, all sources
Class: Disease or Syndrome

Score 0.1 to 0.3 (5):
- CYP1A1 (cytochrome P450 family 1 subfamily A member 1)
- IL4 (interleukin 4)
- MUC2 (mucin 2, oligomeric mucus/gel-forming)
- MUC4 (mucin 4, cell surface associated)
- TNFRSF1A (TNF receptor superfamily member 1A)

Score below 0.1, mostly text-mined (28):
- IL4R (interleukin 4 receptor)
- IL13 (interleukin 13)
- FOXP3 (forkhead box P3)
- RETNLB (resistin like beta)
- ALOX15 (arachidonate 15-lipoxygenase)
- AREG (amphiregulin)
- ATM (ATM serine/threonine kinase)
- CAT (catalase)
- CHIT1 (chitinase 1)
- HLA-DQB2 (major histocompatibility complex, class II, DQ beta 2)
- IRF8 (interferon regulatory factor 8)
- IL10 (interleukin 10)
- IL18 (interleukin 18)
- ITGAX (integrin subunit alpha X)
- ABCB1 (ATP binding cassette subfamily B member 1)
- PPARG (peroxisome proliferator activated receptor gamma)
- PPOX (protoporphyrinogen oxidase)
- SIGLEC1 (sialic acid binding Ig like lectin 1)
- TPT1 (tumor protein, translationally-controlled 1)
- AIP (AHR interacting HSP90 co-chaperone)
- ABCG2 (ATP binding cassette subfamily G member 2 (JR blood group))
- WDR1 (WD repeat domain 1)
- TXNIP (thioredoxin interacting protein)
- TUBG2 (tubulin gamma 2)
- TRIT1 (tRNA isopentenyltransferase 1)
- RNPC3 (RNA binding region (RNP1, RRM) containing 3)
- PRSS22 (serine protease 22)
- RIOX2 (ribosomal oxygenase 2)

Disease: Nematode infections
UMLS: C0027583
